Organism: Homo sapiens
Source: MSigDB 2026.2.Hs, GO biological process

Members (7):
- F2 (coagulation factor II, thrombin)
- CHGA (chromogranin A)
- GRP (gastrin releasing peptide)
- PKD2 (polycystin 2, transient receptor potential cation channel)
- PRKD1 (protein kinase D1)
- NRXN1 (neurexin 1)
- RGS2 (regulator of G protein signaling 2)

Gene set: GOBP_POSITIVE_REGULATION_OF_PHOSPHOLIPASE_C_ACTIVATING_G_PROTEIN_COUPLED_RECEPTOR_SIGNALING_PATHWAY
positive regulation of phospholipase C-activating G protein-coupled receptor signaling pathway
Exact source: GO:1900738
